Organism: Homo sapiens
Source: miEAA, miRBase Seed family mature

microRNAs (1):
hsa-miR-890

microRNA set: ACUUGGA
